Transcription factor: ZNF70 (zinc finger protein 70)
Species: Homo sapiens
Database: DoRothEA, low-confidence levels D and E
Confidence scale: A (highest, curated) to E (lowest, predicted from motifs or co-expression)

Confidence E, positive mode of regulation (301):
ZFP69, PTCD2, C20orf96, GTF3C1, ZNF618, KCNC4, CTNS, SLC16A2, KCTD21, VPS13C, DET1, ZNF827, SLC46A1, BTRC, DNMT3A, EIF2AK2, MAP3K12, KCTD7, JRK, EXOC7, ZC3H7B, CEP97, SLC2A10, FAM78B, USP35,
TIRAP, ZNF788P, CBX5, LZTR1, MED12, GAL3ST4, RNF215, TK2, NEK9, LLGL1, ZNF512, TMEM218, CCDC8, USP28, CARD8, INTS3, RUSF1, CDAN1, GGCX, ALG12, ATP7B, STK36, CYP20A1, ST3GAL2, UBE2G2,
CYB561A3, NUMB, MPRIP, KIAA1328, ADAR, ZNF283, ANKS6, MSTO1, GDF11, SLC35E2B, MGA, GOLGA3, RBM4B, TRMT10B, PIGM, AGO1, CFAP418, HSD17B1, NPR2, TTC9C, TMEM268, METTL6, CCDC97, ACIN1, KIAA1614,
CYB5R5, XKR8, SARM1, TAF1A, ZFP64, AP2A2, OGG1, MAST3, TMEM106A, PAQR7, MDC1, ATXN2, UGGT1, NME6, CUL7, PLCG1, THBS3, XYLB, CEP89, MLH3, MED22, ARL10, PEX26, LOXL3, OSBPL7,
ZNF320, CDK20, TBCCD1, ZNF774, CEP41, ANGEL1, ATM, ZNF318, PRDM11, MPHOSPH9, CLDN18, LHX4, EXTL2, ANKRD35, POLH, TP53BP1, LBHD1, ABCC10, IRF4, EHMT2, BRD3OS, ZNF619, ZNF74, TRANK1, RIC8B,
AARS2, ANAPC5, GBGT1, POGLUT2, CCDC200, PHF19, SLX4, SIX5, KBTBD6, SMARCC2, ZNF81, WIPF2, ELP1, NCDN, RBL1, KLHL22, FKBP15, SLC38A10, GLI2, TCP10L, BCORL1, ZBTB40, FIGNL1, ZNF780B, FKBP14,
PLXNA3, SYNGAP1, IFT172, ALMS1, CEP135, MPI, ERCC2, TTC3, MAP1LC3B, ELMO2, SNPH, OSGEPL1, ZNF592, GATD1, CABIN1, SEMA4F, PARP1, APOBEC3G, DLK2, TMEM201, LIMD1, KDM2B, PUS7L, ZKSCAN7, STT3A,
RPGRIP1L, JRKL, P3H4, HARBI1, ZNF587, TCHP, ZNF346, C3orf18, ZNF786, ZNF142, AGPAT1, TRIM35, ZC3H10, NUDT3, BBS10, ZNF594, SLC10A7, SYT2, SLC35D4, NMNAT1, ARMCX2, FAN1, ZNF785, GPX8, FBXW8,
RNF214, TASOR, FZD2, C15orf62, IKZF4, DUSP18, CYP4V2, ARHGEF11, ZNF500, DPAGT1, FOXRED1, ZSCAN20, MAGEH1, ZBTB12, UBFD1, PGBD4, AASDH, ZNF891, HEMK1, SLC60A2, DCAF17, C19orf44, HEATR6, SPECC1L, CCDC142,
ZNF623, DENND4B, ANKRD52, ZNF341, PIP4K2B, GABPB2, TCEANC2, SLFN11, ADD1, PRRC1, ERCC4, ZNF835, RAD51D, CRMP1, ZFP41, YEATS2, ATP8B2, TTC5, ITFG2, CYREN, TBC1D13, ZBTB37, EPM2AIP1, WDR73, TNRC6C,
ALDH1L2, PCNX4, POLR3A, MKNK1, CEP250, GOLGA8R, SNAPC3, SUPT20H, XYLT2, TBC1D24, ZNF546, ZNF557, TRIM5, APOBEC3F, LINC02693, SMYD4, SLC27A1, TRMT13, POFUT3, NBPF1, IPO13, SLC12A9, ARAP1, EP400, CNPY4,
POLDIP3, TRIM32, AMER1, CREB3L2, ZNF248, ZNF454, PACS2, PGBD2, SLC35B4, CAMKK2, RTL10, HERPUD2, B3GNT9, SLC4A2, DFFB, DFFA, COG8, TCTN1, C2CD3, WDR88, RPAP1, WDR5B, GPR135, CAD, TRIM52,
ZNF445
